Organism: Mus musculus
Source: miEAA, GO Annotations indirect mature

microRNAs (1):
- mmu-miR-340-5p

microRNA set: dolichyl-diphosphooligosaccharide-protein glycotransferase activity (GO:0004579)
